malignant choroid melanoma
Rattus norvegicus, Rat Genome Database disease ontology annotations

Identifier: DOID:6438
Synonyms: choroidal melanoma; malignant melanoma of choroid; melanoma of the choroid
Parent terms: is a choroid cancer
Evidence codes: ISO sequence orthology

Genes annotated directly (1):
- Eif1ax (eukaryotic translation initiation factor 1A, X-linked): ISO from ClinVar PMID:25741868
